SUM-229PE
Homo sapiens, Enrichr library DepMap CRISPR GeneDependency CellLines 2023

Set type: genes whose CRISPR knockout reduces the fitness of a cancer cell line
Resource: https://depmap.org/

Genes (333):
ADAT2, ADAT3, ADH5, ADSS2, AGAP9, AHCYL1, AIFM1, ALG10B, AMY2A, ANKRD49, ANKRD52, APH1A, ARHGAP11A, ARHGEF7, ARID2, ARPC2, ARTN, ASF1B, ATP5MC1, ATXN10, B3GAT3, BARHL2, BCL9, BLTP3A, BRPF1,
C18ORF21, C1orf162, C2orf68, C9orf78, CA5A, CAB39, CAD, CADM4, CAND1, CAPRIN1, CASC3, CCDC137, CCDC144A, CCDC93, CCNC, CD2BP2, CDK6, CEP131, CEP55, CEPT1, CHD8, CHRNG, CMC1, CNN2, CNOT2,
CNOT7, CNOT9, COA5, CROCC, CRTC2, CS, CSDE1, CSH2, CTAGE9, CTC1, CTDNEP1, CUL7, CWC25, DAXX, DHODH, DIPK2B, DIS3L, DNAJB12, DNAJB6, DOCK5, DPH1, DPY19L2, E2F1, EAF1, EFR3A,
EGFR, EHMT2, EIF3L, EIF4E2, EIF5B, ELOF1, EMC1, EPOP, ERCC6L, ESPN, F3, FAAH, FBLIM1, FIS1, FKBP1A, FLII, FOSL1, FOXK1, FOXO3, FRG2C, FUBP1, GAB1, GATAD2A, GJA3, GLMN,
GMNN, GOLGA8R, GPI, GPR137, GTSE1, H1-2, H2AC8, H2BC14, H2BC3, H3-3B, H4C1, H4C5, H4C9, HAP1, HCN2, HLA-C, HMGN1, HNRNPA1L2, HSP90AA1, HSPA13, HUS1, ICE2, IDH3A, IFITM2, IGF1R,
IL9R, IMPDH2, INTS10, INTS13, INTS14, INTS15, IPPK, IRS1, ISG15, ITGA3, ITGB1, JMJD6, JUNB, KATNB1, KDM8, KLF1, KLF5, KRAS, KRT18, KRTAP4-8, KRTAP5-1, LCE1B, LCMT1, LENG8, LIN54,
LRRC37A2, LRRC37A3, MAEA, MARK2, MATR3, MBTD1, MEAF6, MED16, MED19, MED23, MED24, MED25, MED7, MEIS3, MKRN1, MLX, MPHOSPH8, MPRIP, MRE11, MT1G, MT2A, MUC20, MUS81, MYBL2, NAA35,
NAA40, NACA2, NAMPT, NASP, NCOA5, NCOR2, NCSTN, NFE2L3, NISCH, NME2, NSMCE1, NUSAP1, OR4N2, OR5L2, OR7G1, ORC3, OST4, OTUB1, OTUD5, PAK2, PC, PCNT, PCNX3, PDCD6, PDCL3,
PDK2, PGM3, PIGY, PIK3CA, PIK3R4, PKN2, PLEKHM1, PMM2, POM121, POT1, PPARGC1B, PRAMEF11, PRB2, PRDM10, PRUNE1, PSEN1, PSENEN, PSMF1, PSMG1, PTP4A1, PTPN1, PTTG1, RAB35, RAB37, RAB6A,
RAC3, RALGAPA1, RANBP1, RBM10, RBM18, RBSN, RFK, RGP1, RMI2, RNASEH2A, RNF123, RPL41, RPS6KB1, RRAGC, RSPH9, SCAF1, SCYL1, SEPHS2, SH3BP5L, SHE, SHISA5, SHLD2, SHOC2, SINHCAF, SLC25A10,
SLC2A1, SLC3A2, SLC4A7, SLC7A5, SOWAHC, SPATA31A7, SPCS1, SPNS1, SPRN, SREBF1, STAMBP, STIP1, STN1, STRADB, STRIP1, STX4, SUZ12, SYNCRIP, TACC3, TADA1, TADA3, TAF13, TAF5L, TBL1XR1, TCF25,
TEFM, TEN1, TFAP4, TGFBR1, THOP1, TIPARP, TM2D2, TMEM167A, TNNT2, TNPO1, TOMM6, TOR2A, TOX4, TP63, TRIM28, TRIP6, TRMT61A, TRNAU1AP, TSC22D2, TUBB3, TUBB4B, TUFM, UAP1, UBA5, UBA6,
UBB, UBE2A, UBE2D4, UBE2H, UBE2V1, UBE3D, UFC1, UFM1, UGP2, UMPS, UQCR11, USE1, USP18, UTP14A, VCF2, VCL, VEZT, VPS16, VPS36, VPS45, VPS52, WWTR1, YPEL1, YTHDF2, ZBTB7A,
ZBTB7B, ZBTB9, ZC3H10, ZC3H13, ZC3H3, ZNF273, ZNF638, ZNF98
